Set: cilium
Species: Homo sapiens
Database: Harmonizome dataset GeneRIF Biological Term Annotations
Description: A specialized eukaryotic organelle that consists of a filiform extrusion of the cell surface and of some cytoplasmic parts. Each cilium is largely bounded by an extrusion of the cytoplasmic (plasma) membrane, and contains a regular longitudinal array of microtubules, anchored to a basal body. (Gene Ontology, GO_0005929)
Set type: biological term
Association: gene-biological term associations from literature-supported statements describing functions of genes
Measurement: association by literature curation

Genes (42):
ARL3, ARRB2, BBS10, BBS12, CC2D2A, CSPP1, DNAH1, DPYSL2, DYNLT1, EXOC6B, GPBAR1, GSK3B, HTT, IFT140, IFT20, INPP5E, MAP4K2, MKS1, MMP7, MUC5B, NEK4, NEK7, NPHP1, OFD1, PKD1,
PKD2, PLEKHA8, POC1B, PPP1R2, RAB8A, RP2, RPGRIP1, RPGRIP1L, SUFU, TMEM67, TNPO1, TOPORS, TTC21B, TTC8, USH2A, USP21, VHL
